# schizophrenia 18

Organism: Homo sapiens
Source: Alliance of Genome Resources disease annotations
Evidence codes: IAGP association of genotype and phenotype

A schizophrenia that has material basis in a mutation of the SLC1A1 gene on chromosome 9p24.2.

Associated genes (1):
- SLC1A1 (solute carrier family 1 member 1): implicated, IAGP

Identifier: DOID:0070093
Synonyms: schizophrenia susceptibility 18; SCZD18
Parent terms: is a monogenic disease; is a schizophrenia
